Organism: Danio rerio
Source: Alliance of Genome Resources disease annotations
Evidence codes: IEA electronic annotation

Associated genes (1):
- sprtn (SprT-like N-terminal domain): implicated via orthology, IEA based on SPRTN (Hsa)

Disease: Ruijs-Aalfs syndrome
A syndrome characterized by genomic instability and susceptibility toward early onset hepatocellular carcinoma that has material basis in homozygous or compound heterozygous mutation in SPRTN on 1q42.2.
Identifier: DOID:0111264
Synonyms: progeroid features-hepatocellular carcinoma predisposition syndrome; RJALS
Parent terms: is a autosomal recessive disease; is a syndrome; is a progeria; is a hepatocellular carcinoma; is a Genomic Instability; is a Growth Disorders
